# M1 macrophage, Uterus, Uterine sarcomas

Organism: Homo sapiens
Source: CellMarker 2.0
Tissue: Uterus
Condition: Uterine sarcomas

Marker genes (1):
- CD68 (CD68 molecule): experiment (PMID 34799669)

Cell Ontology: CL:0000863
Papers: FOXP3+ T cells in uterine sarcomas are associated with favorable prognosis, low extracellular matrix expression and reduced YAP activation. NPJ precision oncology 2021 (PMID 34799669)
